Gene list: GAS6
Species: Homo sapiens
Database: Harmonizome dataset Pathway Commons Protein-Protein Interactions
Description: growth arrest-specific 6. This gene encodes a gamma-carboxyglutamic acid (Gla)-containing protein thought to be involved in the stimulation of cell proliferation. This gene is frequently overexpressed in many cancers and has been implicated as an adverse prognostic marker. Elevated protein levels are additionally associated with a variety of disease states, including venous thromboembolic disease, systemic lupus erythematosus, chronic renal failure, and preeclampsia. [provided by RefSeq, Aug 2014] (NCBI Entrez Gene Database, 2621)
Link: http://www.ncbi.nlm.nih.gov/gene/2621
Set type: interacting protein
Association: protein-protein associations from low-throughput or high-throughput protein-protein interaction data
Measurement: association by data aggregation

Genes (6):
TYRO3, MERTK, FURIN, AXL, GGCX, UBC
